ADAMTS9
Homo sapiens, miEAA, NPInter mature

microRNAs (71):
hsa-miR-1185-5p hsa-miR-1205 hsa-miR-1207-3p hsa-miR-1258 hsa-miR-1277-3p hsa-miR-1283 hsa-miR-1305 hsa-miR-16-2-3p hsa-miR-190a-5p hsa-miR-190b-5p hsa-miR-195-3p hsa-miR-200b-3p hsa-miR-200c-3p hsa-miR-205-3p hsa-miR-2054 hsa-miR-216b-5p hsa-miR-224-3p hsa-miR-23a-3p hsa-miR-27a-3p hsa-miR-27b-3p hsa-miR-297 hsa-miR-300 hsa-miR-302a-3p hsa-miR-302b-3p hsa-miR-302c-3p
hsa-miR-302d-3p hsa-miR-302e hsa-miR-3119 hsa-miR-3149 hsa-miR-323a-3p hsa-miR-330-3p hsa-miR-335-3p hsa-miR-338-3p hsa-miR-371a-3p hsa-miR-373-3p hsa-miR-376c-3p hsa-miR-377-3p hsa-miR-380-3p hsa-miR-381-3p hsa-miR-411-3p hsa-miR-4282 hsa-miR-429 hsa-miR-489-3p hsa-miR-494-3p hsa-miR-498-5p hsa-miR-499a-3p hsa-miR-501-3p hsa-miR-513a-3p hsa-miR-513b-5p hsa-miR-520a-3p
hsa-miR-520b-3p hsa-miR-520c-3p hsa-miR-520d-3p hsa-miR-520e-3p hsa-miR-524-3p hsa-miR-548c-3p hsa-miR-548g-3p hsa-miR-548n hsa-miR-556-3p hsa-miR-561-3p hsa-miR-567 hsa-miR-577 hsa-miR-590-3p hsa-miR-607 hsa-miR-618 hsa-miR-651-5p hsa-miR-656-3p hsa-miR-889-3p hsa-miR-9-3p hsa-miR-934 hsa-miR-944
